# 1-alkyl-2-acetylglycerophosphocholine esterase activity

Organism: Aspergillus nidulans FGSC A4
Source: Gene Ontology annotations
Aspect: molecular function
Evidence codes: IBA biological aspect of ancestor; IEA electronic annotation

Catalysis of the reaction: a 1-O-alkyl-2-acetyl-sn-glycero-3-phosphocholine + H2O = 1-O-alkyl-sn-glycero-3-phosphocholine + acetate + H+.

Genes annotated directly (2):
- ANIA_04154 (uncharacterized protein): enables, IBA; IEA
- ANIA_05159 (uncharacterized protein): enables, IBA; IEA

Identifier: GO:0003847
Synonyms: 1-alkyl-2-acetyl-sn-glycero-3-phosphocholine acetohydrolase activity; 2-acetyl-1-alkylglycerophosphocholine esterase activity
Parent terms: is a carboxylic ester hydrolase activity
